SP140L (SP140 like nuclear body protein)
Homo sapiens, DoRothEA, low-confidence levels D and E

Confidence scale: A (highest, curated) to E (lowest, predicted from motifs or co-expression)

Confidence E, positive mode of regulation (632):
MPV17, MCF2L2, GIMAP2, CCDC170, COG7, CRACR2A, ITK, RASAL3, FAM24B, RUSF1, RABL2B, ACSL5, AP1G2, TTLL4, CEP250, GBP5, RNASET2, APOBEC3D, MYO9B, RNF44, KIF21B, EXOC1, MED24, ZNF841, SFI1,
DPP4, UHRF2, HELB, MBOAT1, SLC10A7, APOL1, ATF7IP2, APOL2, CDK5RAP3, ZNF675, DIP2A, MSH5, TMEM156, FER1L5, TNFSF10, KCTD13, ANKRD44, ATAT1, SYNRG, MLKL, GRIPAP1, PNN, EPSTI1, OSBPL3, OFD1,
INPP4A, IFI44, CERKL, PTPN7, DNAH1, CCDC102B, CARD9, CASP2, TRIM5, GBP2, ERCC5, GALT, INVS, TRABD2A, ANKMY1, PCED1B, SLC15A3, LY9, PGGHG, CHMP4A, CAMK4, PHF8, IFNGR2, HAUS5, DENND2D,
FCRL6, ODF2L, METTL17, ZMYM4, TNFRSF14, MPZL1, MNS1, TBC1D32, CSF2RB, GBP1, TCF7L2, RBP5, EIF2B5, AP4B1, TRIM38, LAIR1, PRKCQ, TMEM138, CARD11, FAR1, MNMIP1, PML, TMC8, ZAP70, FKBP11,
P2RX7, EML4, PITPNM2, HLA-DOB, UBA7, CD247, BRD9, HLA-F, TMPRSS13, SKAP1, CNOT2, CARHSP1, CD6, PTPN22, FAM20A, LMO2, EZH2, IL18BP, SHFL, HACD1, MIDEAS, GMIP, RASA2, TTC17, STX4,
LCP2, CEP164, CARMIL2, CCDC200, RTP4, CHFR, GON4L, PARP8, TAP2, DISC1, PARP3, NAA25, NMI, SP100, PLAAT4, ZNF700, IDUA, ZNF512, CD84, ORAI2, AKNA, RELCH, VILL, FMNL3, LILRB1,
NABP1, DAPP1, TRIM17, ALS2CL, CD244, C4orf36, CD300A, DGKA, MSL3, SEMA4A, TYK2, OGFR, LPXN, HCG27, GPR65, HERC6, SLF1, KLRK1, TRIM56, LAYN, SAMD9, TTLL3, MCUB, GSTK1, ARHGAP4,
HLA-B, TAPBP, RBM25, SEL1L3, KLRD1, IFI16, ATP9B, FLT3LG, PCED1A, ZNF529, TSHZ2, TAGAP, LMF2, RUNX1, CD48, ZNF783, CMC1, RNASEL, MUTYH, NUMB, BTN3A3, BTN2A1, TCAF2, CD163L1, MORN3,
TICRR, RNF213, CYBA, DDHD1, XAF1, OAS3, CASP5, CD180, SPATA6L, TMEM154, APOBEC3C, PSMB9, ARHGAP15, CARD14, TENT4A, HDAC7, MAP3K14, WDFY1, CNTRL, TBX21, DNAJC17, ERAP2, PSMB8, SLA2, PTPN6,
ROBO3, STARD5, JAK3, CD226, ARHGAP30, EME1, PTPN2, RCN1, CD37, SLC25A37, MYO15B, GBP4, DHX58, RFX8, TTC13, PSME1, USF1, ARHGAP25, GAB3, SAPCD1, CLEC2D, CUZD1, ASB3, SCARF1, AOAH,
RASSF1, PTCD3, PLD2, ZNF333, MICB, EXOSC10, MED15, CYTH4, ISG20, ZNF721, SLC38A9, ANKRD13A, STAT2, DDX47, LRRC27, PARVG, OSGEP, TAPBPL, PARP15, MOV10, MARCHF1, ANXA2R, CCDC28B, DENND1C, ZNF276,
NAALADL1, CASP10, LIG1, DNAH14, TMIGD2, TARBP1, JARID2, ARHGAP17, HNRNPH1, NOL8, XPNPEP1, CCDC150, ACTR5, SEMA4D, TLR7, FUS, PARP12, PTPRC, PSMB10, ETV7, ARGLU1, CPLX1, GSAP, KDM2B, TLR6,
TMEM243, CNTROB, TNFSF13B, GTPBP2, ATP11A, ARAP2, MEI1, CHKB-CPT1B, KCNN4, DDX39B, MPZL3, STIM2, C11orf65, TRAF3IP3, SLC9A8, MAP4K1, ADAT2, ELK4, CRLF3, PSME2, TXK, NOD1, HLA-DRA, LRRC56, PAN3,
COA1, IL2RA, STK10, TNFAIP2, CDC16, ARHGAP27, BTN3A2, CCDC152, TBX19, TNFRSF25, CLSTN3, TTC39B, DRAM1, CASP4, STING1, ANKRD13D, EVL, ARHGAP45, CARINH, ZNF207, ZBP1, ERICH1, RNF166, PASK, DUS2,
CMTR1, ADAM28, ACIN1, ARAP1, GBP3, RUBCNL, ALPK1, FXYD5, SIDT1, REC8, POLG2, TLR3, NLRP1, ZC3H12D, LEMD2, TCIRG1, PBX4, SCML4, SPNS3, GPRIN3, ARHGEF1, ATM, FAS, TMC6, ARMH1,
TRIM59, PRR5L, TVP23C, TMEM234, RIPK3, IL24, RFX5, SLC25A4, TRAF5, TRIM25, PRKX, CHD3, DOCK10, DTX4, ADPGK, FBXO41, IRAK4, MCOLN2, IRF9, CFI, LIMD2, CENPP, MX1, SLC43A3, CFB,
PHF11, LRRK1, APOBEC3F, SP110, RASGEF1B, PRR3, IKBKE, CD74, VPS33B, LPAR2, PUS10, DOCK2, SP140, ZNF124, PCNX2, NLRC5, FANCD2, ZNF839, VAV1, TAP1, RBPJ, TESPA1, CEP152, HSH2D, GIT2,
FMNL1, FAM111A, UBXN11, SH3BP2, MECOM, IFIH1, ZNF736, HLA-C, FCHSD1, DCST2, TRIM22, LGALS3BP, CARS2, CIMAP1B, KLHL6, CD72, SLFN12L, ZNF160, SNRPA1, KNTC1, GIMAP5, ANGPTL6, CIITA, CD47, CLEC4A,
ZNF738, HLA-DMA, MRRF, FBXW7, IL7, CASP1, TRAFD1, P3H1, METTL3, CELSR3, AGPAT4, CSF1, IL15, RCN3, LGALS9, PARP10, TRAF2, NUP85, TELO2, WDR27, CLEC2B, PATL2, CHEK2, IRAG2, STAMBPL1,
IL32, TRIM21, GGA3, APOBEC3G, EGLN2, CYBC1, CEPT1, LPAR6, TET2, GORAB, ASXL1, OSBPL7, INPP5D, VHL, ZNF267, GNLY, CXorf38, HNRNPL, NIBAN3, SMG9, IKZF3, CARD16, ITPR3, HELLS, IFI35,
UBE2L6, NPIPB4, AGK, DEF6, HLA-E, IRF3, PARP14, THOC1, GFI1, CD3G, MAP3K1, ANAPC1, EXOSC9, DOCK6, PARP9, PHYKPL, ITGA4, PLAU, NADSYN1, FCMR, KLHDC4, DDX60, GAK, FLI1, IL12RB1,
MYO1F, SPG11, HMGXB3, LCK, OXER1, ZNF101, CSTF3, ITGAL, B2M, ZMYND15, IL2RG, HEXA, STX18, PRKD2, CMIP, MATCAP1, MUC3A, FKBP15, PLSCR1, RHEBL1, MDK, ZNF707, ANKRD10, PDE7A, R3HCC1L,
TCERG1, CCDC88C, SFMBT2, SAMD3, OAS2, INTS4, MX2, BTN3A1, PIK3CD, APAF1, CYTH1, IKZF1, ACAP1, NECAP2, PLCG2, DNMT1, BTBD19, MTF2, FYB1, PHC1, MITD1, TNFRSF11A, NKG7, CORO7, CPNE5,
PTK2B, FES, LYN, PRPF3, CCDC88B, GABRE, GSDMD, CCSER1, KYNU, TRAF1, CASP7, ADAR, PSTPIP1, PLEKHG2, TRIM14, AGTRAP, IL10RA, C1QTNF6, IRF1, ANO9, SAMD9L, SH3BP1, CD300LF, GDE1, JAML,
BTN2A2, GRK2, GNA14, ABCD4, RUNX2, CCDC18, MAPK8IP3, HLA-A, DGKH, LAT, IKBKB, SEPTIN6, STAT4, NLRC3, TYMP, ZNF334, RASGRP1, CDCA7, DCP2, CUL9, FGD3, APOL6, HLA-DMB, ARHGEF2, PYHIN1,
TMEM144, DDX60L, CNOT9, CASP8, PLCB2, NPFFR1, WDR73
